# autosomal recessive nonsyndromic deafness 39

Organism: Homo sapiens
Source: Rat Genome Database disease ontology annotations
Evidence codes: EXP inferred from experiment; IAGP association of genotype and phenotype; ISS sequence or structural similarity

An autosomal recessive nonsyndromic deafness that is characterized by prelingual onset with severe to profound, downsloping hearing loss and has material basis in mutation in the HGF gene on chromosome 7q21.

Genes annotated directly (1):
- HGF (hepatocyte growth factor): EXP from CTD; IAGP from ClinVar; IAGP from OMIM; 6 more

Identifier: DOID:0110497
Synonyms: autosomal recessive deafness 39; AUTOSOMAL RECESSIVE NONSYNDROMIC HEARING LOSS 39; DFNB39
Parent terms: is a autosomal recessive nonsyndromic deafness
